# angiostatin binding

Organism: Gallus gallus
Source: Gene Ontology annotations
Aspect: molecular function
Evidence codes: IEA electronic annotation

Binding to angiostatin, a proteolytic product of plasminogen or plasmin containing at least one intact kringle domain, and which is an inhibitor of angiogenesis.

Genes annotated directly (2):
- AMOT (angiomotin): enables, IEA
- ATP5B (ATP synthase, H+ transporting, mitochondrial F1 complex, beta polypeptide): enables, IEA

Identifier: GO:0043532
Parent terms: is a protein binding
